Organism: Bos taurus
Source: Gene Ontology annotations
Aspect: biological process
Evidence codes: ISS sequence or structural similarity

Genes annotated directly (1):
- FXYD1 (FXYD domain containing ion transport regulator 1): involved in, ISS

GO term: negative regulation of protein glutathionylation
Any process that decreases the rate, frequency, or extent of protein glutathionylation. Protein glutathionylation is the protein modification process in which a glutathione molecule is added to a protein amino acid through a disulfide linkage.
Identifier: GO:0010734
Synonyms: negative regulation of protein amino acid glutathionylation
Parent terms: is a regulation of protein glutathionylation; is a negative regulation of protein modification process
Regulates: negatively regulates protein glutathionylation
